Transcription factor: ey (eyeless)
Organism: Drosophila melanogaster
Source: TFLink, small-scale evidence

Targets (7):
- ato (atonal): electrophoretic mobility shift assay [REDfly]; PMID 20965965, 24886829, 17108002, 24247006
- ey (eyeless): electrophoretic mobility shift assay [REDfly]; PMID 10198632, 20965965
- eya (eyes absent): electrophoretic mobility shift assay [REDfly]; PMID 20965965, 16533912
- Optix (optix): electrophoretic mobility shift assay [REDfly]; PMID 20965965, 16533912
- shf (shifted): electrophoretic mobility shift assay [REDfly]; PMID 20965965, 16533912
- so (sine oculis): DNase I footprinting,affinity technology,electrophoretic mobility shift assay,inferred by curator,one hybrid [ORegAnno,REDfly]; PMID 16533912, 26578589, 22037703, 10207149, 11830564, 20965965
- VhaPPA1-1 (Vacuolar H[+] ATPase PPA1 subunit 1): electrophoretic mobility shift assay [REDfly]; PMID 20965965, 16533912
